# Increased circulating cortisol level

Organism: Homo sapiens
Source: DisGeNET, all sources
Class: Finding

Score 0.1 to 0.3 (11):
AIRE CDKN1A CDKN1B CDKN2B CDKN2C GNAS NR3C1 MEN1 PRKAR1A RET PDE8B

UMLS: C4025651
